Gene list: Negative Regulation of Phosphorylation (GO:0042326)
Species: Homo sapiens
Database: Enrichr library GO Biological Process 2026
Set type: genes annotated to a Gene Ontology biological process
Resource: http://www.geneontology.org/

Genes (38):
- ANKLE2 (ankyrin repeat and LEM domain containing 2)
- ATG14 (autophagy related 14)
- C9orf72 (C9orf72-SMCR8 complex subunit)
- CACTIN (cactin, spliceosome C complex subunit)
- CADM4 (cell adhesion molecule 4)
- CDK5RAP3 (CDK5 regulatory subunit associated protein 3)
- CDKN1A (cyclin dependent kinase inhibitor 1A)
- CHP1 (calcineurin like EF-hand protein 1)
- CIB1 (calcium and integrin binding 1)
- CORO1C (coronin 1C)
- DAPK1 (death associated protein kinase 1)
- DYNLL1 (dynein light chain LC8-type 1)
- FBLN1 (fibulin 1)
- FKBP8 (FKBP prolyl isomerase 8)
- HNRNPU (heterogeneous nuclear ribonucleoprotein U)
- IBTK (inhibitor of Bruton tyrosine kinase)
- IFT54 (intraflagellar transport 54)
- IGFBP3 (insulin like growth factor binding protein 3)
- INHA (inhibin subunit alpha)
- INHBA (inhibin subunit beta A)
- INSM1 (INSM transcriptional repressor 1)
- KLHL31 (kelch like family member 31)
- LYN (LYN proto-oncogene, Src family tyrosine kinase)
- NIBAN1 (niban apoptosis regulator 1)
- NPRL2 (NPR2 like, GATOR1 complex subunit)
- PAQR3 (progestin and adipoQ receptor family member 3)
- PGR (progesterone receptor)
- PPIA (peptidylprolyl isomerase A)
- PPP1R15B (protein phosphatase 1 regulatory subunit 15B)
- PRDX3 (peroxiredoxin 3)
- PRKDC (protein kinase, DNA-activated, catalytic subunit)
- PRR5L (proline rich 5 like)
- PTPN13 (protein tyrosine phosphatase non-receptor type 13)
- SIRT1 (sirtuin 1)
- SLIT2 (slit guidance ligand 2)
- TARDBP (TAR DNA binding protein)
- ZBED3 (zinc finger BED-type containing 3)
- ZC3H12A (zinc finger CCCH-type containing 12A)
